Measles virus Fusion glycoprotein (MeV F)
Therapeutic Target Database, clinical trial target

Gene: MeV F
Synonyms: Measles virus fusion protein; MV fusion protein; Fusion protein
Class: Paramyxoviruses fusion glycoprotein
Function: Class I viral fusion protein. Under the current model, the protein has at least 3 conformational states: pre-fusion native state, pre-hairpin intermediate state, and post-fusion hairpin state. During viral and plasma cell membrane fusion,the heptad repeat (HR) regions assume a trimer-of-hairpins structure, positioning the fusion peptide in close proximity to the C- terminal region of the ectodomain. The formation of this structure appears to drive apposition and subsequent fusion of viral and plasma cell membranes. Directs fusion of viral and cellular membranes leading to delivery of the nucleocapsid into the cytoplasm. This fusion is pH independent and occurs directly at the outer cell membrane. The trimer of F1-F2 (F protein) probably interacts with HN at the virion surface. Upon HN binding to its cellular receptor, the hydrophobic fusion peptide is unmasked and interacts with the cellular membrane, inducing the fusion between cell and virion membranes. Later in infection, F proteins expressed at the plasma membrane of infected cells could mediate fusion with adjacent cells to form syncytia, a cytopathic effect that could lead to tissue necrosis.

Drugs by highest clinical status
Phase 2: MLN1202 (inhibitor); TTP889 (inhibitor)
Phase 1: AMG 876 (modulator); AC 165198 (modulator)
